PMC6961210-mmc4.xlsx-Esophagus UP-Ensembl Gene ID
Homo sapiens, Enrichr library Rummagene signatures

Study: PMC6961210
Set type: gene sets mined from supplementary tables of open-access papers
Resource: https://rummagene.com/

Labelled up (466):
PPM1K, DECR2, ING5, PTH1R, LHX4, FAM47E, NPHP3, HIP1R, ZNG1A, IFITM10, ITIH5, ACCS, ZGLP1, PYROXD2, CWC15, ANKLE2, BCAS1, IQCN, CENATAC, SRGAP2, ANKS3, POLE, TEDC2, RFWD3, SLC25A52,
NUDT13, ANKDD1A, FCSK, PRPF40B, PLCL1, ADAMTSL2, FAM47E-STBD1, PCBD2, CGB7, VPS9D1, SLC25A35, HOXC6, HEATR6, ZNG1E, NPM3, DRC12, FLT4, NOXA1, HOXB6, DFFB, SS18L1, NPY1R, MRNIP, CEP131, ACP6,
CRTC3, CGB8, DAGLB, VARS2, TARBP2, EME1, PCDHGA6, CFAP119, SLC29A4, ANO8, RECQL4, PIERCE2, TREM2, TRPV1, STRADA, SLC16A8, GREB1, CARNS1, LIN37, QKI, LRRC56, WRAP53, ABCB9, ADAMTS10, AIFM3,
L3MBTL1, SRSF10, FANCI, CCDC74A, CTNNA3, DRC4, ZNF136, UPK3BL1, FBXL8, TMEM144, LDLRAD4, ACKR4, MUC20, PRR22, LIPT2, CHD1L, TEDC1, BRF1, QTGAL, NUP85, MIGA1, RASSF4, ACTR5, RAPGEF3, COX19,
MTCP1, DGKH, PIGG, CSAD, ABCA6, NINL, IFT27, HAUS5, GRB10, OVGP1, DRG2, SEMA3B, CACNB3, GARNL3, KCNJ3, TVP23C-CDRT4, PARD6B, ACAP3, SNCG, RBM4, ZNF23, ATAD3B, PLA2G6, HAS1, GALNS,
MINDY4, PLEKHB1, ZNG1B, ABHD16A, CBX4, CEP95, MLH3, FA2H, CATSPER2, DDX55, ZNF653, METAP1D, SYTL2, CGB3, VEGFD, GPR17, ZNF333, HOXA3, EIF5A2, ADCK1, WDR55, ZSCAN22, COX14, UNK, TSC2,
CALB2, PHLDB3, AMDHD2, CDK20, NGB, SYTL5, CLK2, SLC44A5, PHYKPL, NUDT6, RSAD1, C1QTNF9B, HAPLN2, RASA4B, ZSCAN25, CLASRP, FAM156A, MAP3K21, STON1-GTF2A1L, TMEM100, RCE1, HERC2, DNASE1, TNPO2, VIPR2,
RNF215, TRA2B, TUBGCP6, CMA1, PCGF3, SLC25A51, MLPH, LHB, TOP3B, UBAP1L, TFAP2A, GRB14, MPP3, IRX5, PRSS36, YJU2B, DDX12P, ESPN, RCCD1, ZFYVE27, AHRR, CGB2, SCN4B, RPS6KL1, LRMDA,
HID1, IFT140, BCL2L2, PDE1B, CYP4B1, UAP1L1, EFHC1, LHCGR, S1PR5, FAM193B, ZNF366, PDE1C, RABL2A, GLDN, SNX15, LCN10, FANCA, POLM, RDH5, MORN1, RASA4, DGKG, ADAMTS19, PLEKHH2, IFT80,
HEXD, PKD1L2, TSSK3, RHBDL1, IQGAP3, FBXW9, DDX11L8, B4GALNT4, MPV17L, FGD5, MOV10, STON1, CCDC154, PNP, ZNF7, CLBA1, MCF2L, RUSC1, POMC, SIM2, HERC4, CNGA1, EGFL8, GPD1, GDPD5,
GTPBP3, PWP2, SLC7A6, TMEM94, KIAA0408, CLN8, CAPN10, NEURL4, KIF19, PRR3, ASIC3, SEPTIN4, ARHGAP39, WDR62, ZNG1C, SFI1, RNF223, SETDB1, P4HTM, C1QTNF7, TRIM45, HOGA1, ZFYVE28, XRCC3, CASKIN2,
PRDM6, ZNF691, DPH7, PIGL, SNAPC4, WNT11, TMEM132A, TAMALIN, NKX3-2, F2RL3, HDX, ACER3, P2RY1, THRSP, FAM156B, ACOT11, RHPN1, APBB2, RPS6KB1, ATAD3C, JAKMIP3, RELL2, TYW5, WRAP73, CERS5,
IGHMBP2, CGB1, EZH2, MTURN, ABCA5, CDK3, HDAC10, SETD4, USHBP1, HSD17B3, RABL2B, GRIP2, DST, SPSB3, HSF4, CLCN2, SNED1, C1QTNF9, PLP1, UVSSA, DOCK6, MSH5, EDIL3, ZDHHC11, GIPC3,
FHIP2B, TMEM177, DDX11, GPHRB, FGF1, MAN2C1, TCEANC2, CD209, HTR2B, CDH19, SATB2, NELFCD, TMEM255A, TMIE, UCN, DMAP1, KIRREL3, TMCO6, ME3, MAPK11, HOXD3, RNF207, C1QTNF6, KIAA1755, LTO1,
RTEL1, MMP19, SPPL2B, CACNA1C, VMP1, RHOXF1, SLC26A11, ACBD6, LRRC10B, NT5DC3, OGFOD2, MKS1, C6, FAM221A, ARFRP1, CEP128, KATNIP, LRRC45, TMEM234, RHBDL3, SFXN5, LUC7L, CROCC, HOOK2, ZNF248,
YJEFN3, CCDC142, ZNF276, RGS11, ZFP37, PTGER3, MAP3K12, CBLN3, LVRN, ZNF239, ZNG1F, SPAAR, HHIPL1, NAA60, KIFC2, CEP89, WHRN, ACAD10, KRT79, CIDEC, HOXD9, VIT, TCEA2, KCNMB3, ZFYVE26,
CFAP410, MTA1, ZDHHC11B, REM1, CNTF, ZNF280D, KCTD7, ATAD3A, TVP23B, CGB5, APBB3, ZNF764, ANKAR, CCDC74B, CCDC78, TVP23C, PUS1, PABPC1L, SLC27A1, PILRB, MTERF2, QTRT1, WDR73, TTLL3, GPR75,
TMTC4, SAPCD1, PCDHGA10, PCDHGB8P, RAD52, ENDOV, SGSM2, GPHRA, SPOCK3, LCN6, ZNF287, PKMYT1, KYAT1, ASIC1, SRRT, GNRH1, SLC25A34, TCFL5, ARHGAP21, CDK10, GJC2, TMEM132C, MERTK, USP35, TRIM52,
HCN3, PMM2, KHDC4, PRSS53, GTF2H4, LRP2BP, CLDN11, NUDT17, INPP4B, ASPSCR1, PREX2, RASGEF1C, ABCC10, E4F1, HMCN1, TMEM120B
